Compound: PD232940
Species: Homo sapiens
Database: Probes & Drugs

Targets (4):
- FTL (ferritin light chain): biochemical pActivity 4.5
- MAPK1 (mitogen-activated protein kinase 1): biochemical pActivity 4.55
- MAPT (microtubule associated protein tau): biochemical pActivity 4.75
- HTT (huntingtin): biochemical pActivity 4.8
